fructose-1-phosphate aldolase activity
Homo sapiens, Gene Ontology annotations

Catalysis of the reaction: beta-D-fructose-1-phosphate = D-glyceraldehyde + dihydroxyacetone phosphate.

Identifier: GO:0061609
Parent terms: is a aldehyde-lyase activity
Aspect: molecular function
Evidence codes: EXP inferred from experiment; IBA biological aspect of ancestor; IDA direct assay; IEA electronic annotation

Genes annotated directly (1):
- ALDOB (aldolase, fructose-bisphosphate B): enables, IDA PMID:10970798; EXP PMID:12205126; EXP PMID:20848650; IDA PMID:2649152; 2 more
